mitotic checkpoint complex
Macaca mulatta, Gene Ontology annotations

A multiprotein complex that functions as a mitotic checkpoint inhibitor of the anaphase-promoting complex/cyclosome (APC/C). In budding yeast this complex consists of Mad2p, Mad3p, Bub3p and Cdc20p, and in mammalian cells it consists of MAD2, BUBR1, BUB3, and CDC20.

Identifier: GO:0033597
Synonyms: MCC
Parent terms: is a nuclear protein-containing complex
Aspect: cellular component
Evidence codes: IBA biological aspect of ancestor; IEA electronic annotation

Genes annotated directly (3):
- BUB1B (BUB1 mitotic checkpoint serine/threonine kinase B): part of, IEA
- BUB3 (BUB3 mitotic checkpoint protein): part of, IBA; IEA
- CDC20 (cell division cycle 20): part of, IEA
